# Congenital sucrase-isomaltase deficiency

Organism: Homo sapiens
Source: Enrichr library Rare Diseases AutoRIF ARCHS4 Predictions
Set type: genes associated with a disease
Resource: https://amp.pharm.mssm.edu/geneshot/

Genes (200):
ABCG2, ACE, ACE2, ACSL5, ADAMDEC1, ADGRG7, ADTRP, AKR7A3, ALDOB, ALPI, AMN, ANO9, ANPEP, AOC1, APOA4, APOBEC1, B3GALT5, B3GNT3, BAIAP2L2, BTNL3, BTNL8, C11orf86, C17orf78, C1orf115, CAPN5,
CCDC68, CCL15-CCL14, CCL25, CDC42EP5, CDH17, CDHR2, CDHR5, CDX1, CDX2, CES2, CHP2, CLCA1, CLDN15, CLDN7, CLRN3, CPO, CREB3L3, CUBN, CYP2C18, CYP2J2, CYP4F12, CYP4F2, DEFA5, DEFA6, DGAT1,
DHRS11, DMBT1, DPEP1, DPP4, ENPEP, ENTPD8, EPCAM, EPS8L3, ERICH4, FABP1, FABP2, FABP6, FAM3B, FAM3D, FCGBP, FUT3, GBA3, GCNT3, GDA, GNA11, GPA33, GPR160, GPX2, GUCA2A, GUCA2B,
GUCY2C, HEPH, HHLA2, HKDC1, HNF4A, HNF4G, HPGD, HSD11B2, HSD17B11, IL22RA1, INAVA, ISX, ITLN2, KCNJ13, KHK, KLF5, KRT20, LGALS2, LGALS4, LRRC19, LRRC66, MALL, MALRD1, MAOA, MEP1A,
MEP1B, MGAM, MGAM2, MISP, MOGAT2, MS4A10, MTMR11, MTTP, MUC13, MUC17, MUC3A, MYH14, MYO15B, MYO1A, MYO1D, MYO5B, MYO7B, NAALADL1, NAT2, NHERF4, NLRP6, NR1H4, NR1I2, OAT, OLFM4,
OTC, PBLD, PCK1, PCK2, PHGR1, PLA2G2A, PLB1, PLCB3, PLEKHG6, PLS1, POF1B, PPP1R14D, PRAP1, PRR15L, PRSS8, PTPRH, RBP2, REG3A, REG4, RETNLB, RP11-400G3.5, SCIN, SDCBP2, SEC16B, SECTM1,
SELENOP, SI, SLC10A2, SLC13A1, SLC13A2, SLC15A1, SLC17A4, SLC1A1, SLC23A1, SLC39A5, SLC3A1, SLC46A3, SLC51B, SLC5A1, SLC5A12, SLC5A9, SLC6A19, SLC6A20, SLC7A9, SLC9A3, SMIM24, SOWAHA, SPINK4, ST14, ST6GALNAC1,
SULT1A2, TDP2, TFF3, TM4SF20, TM6SF2, TMEM252, TMEM253, TMEM45B, TMEM54, TMEM82, TMIGD1, TSPAN8, TUBAL3, UGT1A10, UGT1A5, UGT2A3, UGT2B17, UNC5CL, USH1C, VDR, VIL1, VILL, VNN1, XPNPEP2, ZG16
